Organism: Homo sapiens
Source: miEAA, NPInter mature

microRNAs (1):
hsa-miR-93-3p

microRNA set: GRID2IP
